CAL 54
Homo sapiens, Harmonizome dataset Klijn et al., Nat. Biotechnol., 2015 Cell Line Gene Expression Profiles

Set type: cell line
Association: gene-cell line associations by differential expression of gene across cell lines
Measurement: gene expression by RNA-seq

High expression (679):
MKLN1-AS, C10orf55, FLJ45513, CMTM1, TGOLN2, CMTM3, SUSD1, DBNL, SPG7, NCEH1, SLC34A3, TAX1BP3, RHBDF2, PAPLN, PLAU, PSMD2, AMIGO2, HERPUD2, ACHE, P2RX5-TAX1BP3, IL32, SMARCAL1, LFNG, ANKLE2, RNF224,
DZIP1L, KIAA0753, ABR, CRLS1, TELO2, C3orf52, AMZ1, DDX56, ALS2, ABL1, KCP, TNFRSF10B, TMEM51, RRN3P3, CREB5, NUDCD3, ENTPD7, CPNE7, HIPK2, E2F7, STARD3NL, CLASP1, SPATA33, CCDC93, IFT56,
KLHL36, SLC2A6, PPP4R1L, PLCB4, TRIM56, GJC1, ITGA3, EBF4, THSD1, ENTPD4, TMED4, NCBP3, CEP250, NFKBIZ, DCBLD2, HJURP, NFATC2IP, CCDC183-AS1, RAD51D, BCKDK, TMEM245, ARL4C, AKR1B1, MSANTD3, HSD3B7,
TNFAIP1, SPTBN1, C12orf43, PLEKHN1, ITGAV, CD82, TNFRSF12A, TNFRSF10A, CTNS, MAMDC4, LOC654342, UXS1, ERFE, TAF6, AP5Z1, RTEL1-TNFRSF6B, ACTR3C, NAGLU, IGDCC4, CEP290, MT2A, USP40, LRRC61, MT1E, WASHC4,
CCM2, RIPOR1, PARP12, CD2BP2, DMTN, NPHP3, LIAT1, TRAPPC1, LOC100289580, ZC3HC1, SMURF1, PIGQ, CORO1C, LIMK1, PTRH1, MYH9, DOCK4, TNFRSF6B, RBM28, TRPC1, CYREN, SPOCK1, IKBIP, IRAK2, ECE1,
DZANK1, ACADVL, RGS20, PLEKHB2, C12orf75, PIEZO1, TUBA1C, TBC1D2, FPGS, PILRB, ATP8B3, MYH16, ANGPTL4, FLYWCH1, ALPK3, MRM1, ESYT1, MKLN1, EIF3B, XPO6, STK36, HOXA3, CCDC92, NPHP3-ACAD11, CFAP20DC,
LOC100652999, MGLL, AURKB, F2RL1, ABCA3, TNPO3, TGFA, PPP1R35, DBF4B, CLDN1, DNAJC30, CFAP157, ATF7, SLC35F5, ADAT1, PLD2, LINC01000, AGAP2-AS1, MATCAP2, BCAR1, ADAMTS13, AFG3L1P, STK25, LRRC37A3, NPC1,
DHX37, POLQ, STX4, SMTN, PON2, NAV3, USP31, MEAK7, SRGAP1, RBCK1, LOC100505951, HSPG2, ZMIZ2, ASL, LINC00265, GSDME, CFLAR, SPTAN1, LDLRAD2, NOC4L, FBF1, SIRPA, TRAF1, TANGO6, TRADD,
MUC12, DNAAF5, ADCY7, CHMP7, MEGF6, LOC729737, YWHAH, ASPHD1, TGFB1I1, PRKAR1B, HOXA-AS3, INTS1, RBM19, LAMB1, MAPKAP1, MMP24, YKT6, ITGB1, DPY19L2P2, SEMA7A, PAX8, STMN3, KIF1C, ARFGAP1, ANKS3,
CAD, COL7A1, MT1F, MYBL1, FLCN, EHHADH, CAMKK1, CCDC183, ANLN, ATG16L1, USP36, ASTN2, TTL, OSBPL3, EIF4G1, DNAJC10, SMG1, MED22, CNTROB, SUN1, MTCL1, RNF216, SEMA4F, D2HGDH, VPS41,
PLEKHG4, CNDP2, ARHGEF10, HPS3, SKAP2, ELK3, SORBS3, RABGEF1, PSD3, GLIPR1, HGS, ERAP2, NR2C1, ABCA15P, LOC100130547, PGAP6, GLB1L, NMT1, STK11IP, POLR2J4, KCNAB3, KLHDC4, MET, CYP27A1, MLKL,
OGFRL1, LPIN3, KIFC3, AGPAT4, CHST14, CFLAR-AS1, MICAL2, CARD10, GIT2, CLDN15, MAD1L1, NABP1, BMP1, SAP130, MAPK11, LCAT, DRAM1, ADAMTS7, ZSCAN25, MYLK-AS1, UACA, MYLK, STEAP3, PARP3, RBPMS,
VCAN, SDSL, HHAT, MYO1C, C8orf58, TRIP12, LOC100128653, LOC100506325, MVP, HROB, PLA2G15, UNC13D, LOC100130705, SMYD4, AHSA2P, SANBR, TMEM248, RALA, ZC3HAV1L, FBXL9P, OGDH, SCARF1, NUDT18, SLC4A3, CHMP1A,
RFWD3, COL4A2, FZD7, HOXA5, DENND3, PAWR, DCTN2, VOPP1, RTN4, FAM86B3P, XYLT2, LOC100652925, MPP3, TPI1P2, DCTN1, FAM86FP, VEZT, FJX1, SPECC1, BOK, FOXK1, PGS1, DYNC1LI2, MSANTD3-TMEFF1, DNAJB2,
TRNP1, CCT6A, CHRNB1, AGPS, IMPDH1, EEPD1, SLC15A4, NAPEPLD, MON1B, ARL16, ACAD11, SNAPC4, CCDC50, AGRN, TOR1A, SLC39A13, FBXL8, TTLL4, MAPKAPK3, SPSB2, ACLY, PNMA2, TPCN1, FANCA, LRCH3,
TAOK2, CCDC14, STAT6, UGCG, NFE2L3, RGS3, DLGAP4, FAHD1, METTL1, CKLF, LOC100507460, METTL2B, FHIP2B, STRIP2, CPNE2, ABHD16B, GLYR1, BCL7B, MINK1, CAPG, PTPN3, STAG3L4, SLC8B1, GAL3ST4, CCDC137,
SIPA1L3, SLC49A3, SLC25A37, INPP5E, DYSF, TMEM132A, UTP20, DUS4L, BEND7, TMEM185B, CERS5, FGD6, INO80E, SNORA5B, TBXAS1, RRS1, RAD51L3-RFFL, GNA12, QTRT2, GEM, FKTN, GPATCH2L, UBASH3B, NRAV, WWTR1,
METTL22, CCAR2, NUP205, GLS, HBEGF, CWC25, ANKIB1, PRR29, IRF5, MTSS1, CASK, FRMD6-AS1, CCR10, KCTD10, UBE3B, RAB11FIP5, RBMS2, PCED1A, LACC1, MGRN1, CDKN1A, VKORC1L1, SENP3, TP53I3, LOC100507487,
GPR68, PAK2, TNIP1, SEPTIN11, PHF19, FLII, CAPN10, KIAA1549, BAX, CCDC134, NEK11, AGK, MYRF, LOXL2, CAPN15, HASPIN, TTI1, CDCA3, SLC38A7, DLG1-AS1, LY6G5B, HYI, LOC100507156, LRSAM1, TRIP6,
WDR81, RAB5C, RTEL1, CLIP2, NEK6, LOC100507419, TPRA1, PHLDB1, MAP3K14, C16orf46, KLF6, ATG16L2, ZC3H7B, SP140, P2RX5, SLC35E3, FHOD3, C7orf25, PRAG1, FKBP15, HPCAL1, USB1, HUS1, ORAI2, QSOX2,
NLE1, PERM1, CENPO, BIN3, NETO2, FDXR, TBC1D13, PLSCR3, CLCN7, CCDC102A, FAM86DP, FMNL3, KCNJ5-AS1, CLIC1, DNAJC13, SH2D5, MCAM, CCDC191, ITGAM, PFKP, EDC4, PML, NCS1, GCSAM, SLC12A4,
COL18A1, G6PC3, KLHL29, GCC2, DHX38, LPP-AS2, ZNF319, CENPT, FHL2, ATP6V0C, RRM2B, HSPA12A, TAF1C, HYAL2, RFFL, EPHB2, LOC100132287, RCC1L, VPS25, KLF7, SAP30BP, PHAF1, BTBD10, PCNX4, NRSN2,
SPATA20, PMS2P1, CDK13, BICD2, LIF, WDR35, DPH7, STAT1, PAFAH2, HMGN2P46, SGSM2, NXPE3, TUBB3, RGS12, ULBP3, SEPTIN2, CD44, SMOX, GET4, FMNL2, ZNF655, DAPK3, TMEM102, SMG1P1, CDK9,
MTCL3, SLC38A10, CDCP1, POLR1A, TMEM120B, CKLF-CMTM1, DUSP3, GOSR2, CTNNAL1, ZNF142, MORC4, PFN1, ALOX12, CDK12, STOML1, GAS6-AS1, CDH4, RHPN1, FBXL18, FASTKD4, SMG6, KATNIP, SLC41A2, GNB3, LOC100506860,
TNFRSF11A, EIF6, KCND1, NPLOC4, KICS2, ORAI3, TOR4A, C1RL-AS1, NT5C, ZNF462, RNF215, GALNT7, ARSA, SHPK, PDGFB, SLCO4A1, LRRFIP1, AP2B1, IKBKB, SNHG15, CHST12, ST3GAL2, DNM1, SLC75A1, WDR27,
SLC26A1, EGFR, COXFA4L3, GTF3C2-AS1, GRB10, TCTN2, SPATA31H1, ZBTB38, PARP10, CNEP1R1, SLC67A2, APLF, MT1X, WDR4, TCHP, LDAF1, PLEKHG5, PISD, TSPAN18, SPAG9, ZKSCAN5, SLC24A1, GTF2E1, CDK10, GTF3C2,
UNKL, ELAC2, BFSP1, UBE2Z, PXN-AS1, ACAD9, ZDHHC7, TM4SF1, ABCA12, DLG1, ZDHHC8, ASXL2, CP, NEMP2, TMUB2, TMEM250, TSPAN12, CAV2, BANP, ATR, CFAP184, ARPC1B, PRKCE, MMP14, PLEKHM1,
ERICH1, SH2B3, DNAAF9, NSFL1C

Low expression (884):
COX7B, NDUFA1, TMEM258, DBP, C15orf61, COX7C, COX16, RPL37, KGD4, MPC1, SLIRP, TMEM216, IQCH-AS1, OARD1, KLHDC2, COX6C, RPS29, CCSAP, ASPRV1, COX6B1, CDCP2, NDUFS4, EAPP, RPL34, NDUFA2,
SLC25A42, ATP5MJ, NDUFA7, ZCCHC10, COX7A2, PDCD7, TMEM126A, NDUFB1, STK26, UQCRB, LOC100506730, ETFRF1, ATP5MK, MIR611, POLR2G, LAGE3, SNRPD2, TBCA, MRPL48, PCDH12, ZNF564, RPL30, LSM3, ATP5PF, EIF3IP1,
RPS11, MCEE, PIN4, SUB1, LSM5, ATP5ME, HINT3, ZNF233, FUNDC2, NKAP, NDUFB6, RPS24, SKP1P2, ZNF791, SAP30L, ENTPD3-AS1, HDIP1, TOMM6, DNAJB13, COPS4, AMPD1, ZNF181, DCAF4L1, RSL24D1, SNRPE,
VCF2, NDUFB3, RPS23, H3P6, PSMA4, MACO1, MRPS14, UBL5, SLMO2-ATP5E, CENPQ, IMMP1L, CNIH1, SMIM26, ZNG1F, LOC100508408, ZNF230, H4C3, CCNI2, SPG21, RNF113A, FOXO4, SPCS2, SPTSSA, UVRAG, LTAP1,
PFDN4, CMC1, RWDD1, NDUFA3, RP9, POLR1H, RPS13, NT5C3A, ANAPC10, SAXO4, LYRM7, SERPINE3, ZSCAN22, MED19, ATP5F1EP2, CRIPT, CNOT8, JMY, RPS5, BOLA2B, RIMOC1, ATP5F1E, MRPS18C, UQCRBP1, UQCRQ,
GSTM1, PIAS1, RPL23P8, ARV1, POMP, ATP5MG, POLR2K, UPB1, TMEM59, PARP16, KLHL9, ALG14, PRUNE1, FSAF1, TTN-AS1, EIF3K, SYNJ2BP-COX16, SNX2, NHLH1, RANBP9, RPL36AL, CHST5, TCP10L, ITGB3BP, TTN,
NIPAL3, TDRD3, RNF39, NSA2, HNRNPUL2-BSCL2, APIP, FRAT1, COMMD6, NDUFA6, MEIOC, SMDT1, GTF2H5, KMT5C, RNU2-2, NDUFS5, SUMO1P3, AAMDC, HTATSF1, DHRSX, TRIM52-AS1, CCDC97, UQCR10, HERC3, TMEM183A, RNU2-1,
H2BC17, ZRANB1, PHKA2-AS1, HINT1, USP50, SKP1, TPRKB, UQCRHL, RPS15A, PAIP2, WDR83OS, DNAJC21, DAD1, COXFA4, IDI2-AS1, APOO, RPS25, CA14, ZNF557, KAT5, PIERCE2, NDUFC1, SF3B6, SRP14, TSNAX,
PXYLP1, RPL11, RPS12, GMDS, RPL31, ZNF227, MIR4680, ACOT13, GTF2B, INTS12, THAP9, JTB, NXT2, HLA-DOB, ZNF17, PSMA3, COX5A, OSTC, CAMLG, TMEM161B-DT, ZNF490, PIGP, PCAT6, CPEB3, IDI1,
KLHDC3, FAM8A1, TEX19, PHOX2A, RPS4X, MTRES1, CITED1, ZNF566, SSR4, SERGEF, RDH12, UBA52, ARL14EP, MTIF3, FRAT2, RPL36A-HNRNPH2, MCTS1, SRP19, TTC33, COLQ, ATP5PD, EFCAB7, EIF3M, BRME1, RPAP2,
PAIP1, ADIPOR1, STX5, NEK7, PSMD10, C19orf38, RAB3A, NAALAD2, TMEM183BP, NDUFC2, ZNF684, CETN3, METTL18, HP11026, ZCRB1, KATNA1, RPS16, KRTCAP2, WDR83, DPM3, FAM20A, PPP2R5D, GUSBP2, CHCHD1, ALG5,
LMBRD1, RPL39, SYVN1, NDUFAF4, GNMT, KIZ, CISD1, HNRNPH2, MRPL47, AVIL, AIMP1, LAMTOR5, ZNRF2, NAALADL1, C2orf76, TMCO1, ING1, MRPL21, ZNF565, USF2, RPS8, RPL32, DRG1, HNRNPUL2, NDUFB11,
ARL15, ABCB7, CD79A, C1orf21, LOC100289361, RPL35A, SMAP2, BGLAP, MARCHF5, CHURC1, IK, HSPA14, RBIS, PGBD3, EEF1E1, RPS18, PIGY, SDHAF1, ZNF283, GTF2A2, NSMCE2, SAR1B, TOMM7, GGCT, SNORA29,
COL2A1, GCAT, TSHZ1, SNRPG, ZNF383, MRPL1, UQCRH, EPCIP-AS1, SIRT2, PNRC1, IFT25, ETFA, NOP10, RPS27, NDUFAF2, FRA10AC1, RNF169, NEURL1, UBE2V2, CA5B, OLMALINC, FAU, TAF11, ACTR6, MT-TM,
TAF9, ZNF567, ERH, DPY30, BTF3, GATAD2B, TSPAN7, ZNF266, RTRAF, ZFP14, RBMXL1, TIMM9, CCDC73, ZFP62, RPS21, COX8A, EIF3E, SMIM8, LOC143188, FH, TRMT112, ZNF416, CREB3L4, LDHAL6A, ARL9,
COPG2, TESK2, RBX1, H2BC13, ZNG1A, PDCD4, RPS14, PELI3, TENT5C, LOC100132240, MBIP, LYSMD3, PET100, SUSD2, MINAR1, ZNF324B, COMMD3, CDADC1, B3GAT2, RPLP1, NUDCD2, TMEM179B, LPCAT2, FBXO45, LOC728752,
ZBTB35, ATOSA, MTAP, HAX1, RMND5A, PIPOX, OTUD1, GRPEL2, BEST1, FUNDC1, XRRA1, TCAF2, GON7, APBA1, ATXN3, PRPF38A, RPS20, CLPX, FPGT-TNNI3K, RBM4, SCOC, LZIC, ATP5F1C, HDAC8, ATP5PO,
IPMK, ZDHHC11B, BTF3L4, IGBP1, ZNF766, L2HGDH, TIMM8B, DNAJC19, H2AC12, LOC100507557, ZNF814, MORN2, LINC01547, SLC2A12, SNX18, HIKESHI, RPS27A, CDKN3, FRG1, SCD, SMYD3, ZNF554, TMEM167A, ACYP1, DCXR,
MMUT, FPGT, NIM1K, YAF2, SCFD1, NRL, MX2, LOC100506472, CWC15, MED8, MICOS10, LOC341056, GRIK1, PJA2, UCP3, AP3B1, HADH, PEX7, PPA2, DCAF11, CIRSR, DDR2, TATDN1, SNAP29, PLA2G12A,
EIF3L, RFXAP, PSMC6, SNRPD1, RBM4B, SLC25A5, HIGD2A, BPNT1, UXT, PPP2R5C, H3C10, ZNF672, INHBE, ZNF527, SYNE3, FBXL20, ABCC2, TRAPPC2B, NR2F1, GCSHP3, SMG7, GOLPH3, CUL4B, SLC30A5, MIR9-3HG,
KLHL28, ICE2, GALK2, WDR70, PEX11A, ZNF776, C19orf53, ETFDH, SHLD1, FBXO38, C9orf85, CTH, NDUFA5, TOMM20, USP30, DKFZP586I1420, LOC648771, ZNF821, SPATA24, TTC32, GIN1, PSMA6, LRTOMT, ANKRD49, RPS6KB2,
ZNF136, SUCLG1, UBR2, IRF2BP1, ZNF184, GGPS1, MIR555, ZHX1, NACA2, MRPL22, RPS2, PDHX, CNOT6L, RBM8A, PUS3, ZNF616, PREP, SLC25A18, ANKHD1, ATP7A, STAG2, PRELID3B, NPR3, MRPL50, FAM162A,
PPIH, SMAP1, LOC100134368, RPL5, TINCR, PFDN6, H3C2, EIF1B, CTDSP2, ZNF805, ANKHD1-EIF4EBP3, USP16, GNL2, CRBN, CYB5R2, CHRNB2, COX5B, SPHAR, COA6, CNST, SCP2, DHX29, DCPS, GNG7, UPRT,
EIF4EBP2, WHR1, LOC100507346, LIN7C, PSMG2, KBTBD7, ZRANB2, SCAMP1, GPX2, LDHC, MRPL34, ZNF57, SOWAHD, PTENP1, MCM6, SATL1, EFNA3, UBE3D, ARID4A, KYAT3, ZNF146, RAD1, LENG1, ZRANB2-AS1, ZNF77,
MRPL36, LSM14A, LIN9, SYF2, ZNF669, FBXO33, SLC25A33, ISOC2, CHKA, TAX1BP1, HS6ST1, MYH11, RLF, ZNF548, POLA1, ZNF324, RNF5P1, TAF5, HMGN3, RPL13AP5, FMR1, ADCY10P1, ZFYVE9, RPS3, C2,
CTDSPL2, UFC1, LAMB2P1, MAML1, H2BC6, PPIL1, PFDN5, TIMM17A, SLC17A7, SRP9, CDC5L, NDUFS3, BCDIN3D, AGFG2, TRIB2, ZBED1, NDUFS6, UPF3B, MCCD1, ZCCHC17, ZNF571, SNORA14B, UBE2Q1, DHRS4L1, DDX50,
TXNDC16, TSGA13, RNASEH2C, ZNF473, LRRC58, TOP2B, NIPBL, EMC2, SELENOP, ACBD6, STEEP1, ZNF732, ERVK3-1, LYG1, ZNF226, ARNT, MRPL37, FCMR, MTRNR2L1, SIAH2, NDUFA12, PTCH1, SNRPD3, LRRC39, MNAT1,
C21orf91-OT1, ARTN, UQCC2, MIR4426, ZNF81, NDUFA13, FAM151B, RN7SK, SACK1E, SEPSECS-DT, ZNF419, TRAPPC13, HNRNPLL, TRIM23, HSD17B7, POLR1D, TMEM223, MIR4742, POLE2, RPRD1A, SERF2-C15ORF63, SAXO2, PC, EIF2B3, NCOA7,
CAPN7, TFPT, VBP1, THAP12, VIPR1, GNRHR2, SNHG5, FUT2BP, CLIC2, JPX, RPF1, SDHB, EEF1AKMT2, SLC25A5-AS1, RPL22, PPARA, NRDC, C21orf91, UXT-AS1, DMAC2L, SKIC8, MTCH2, SLC6A9, NR4A2, SEM1,
RPP38-DT, DNAJC4, FBXO46, DPF2, ECT2L, ZBTB33, TNFAIP8L2-SCNM1, BBIP1, CUTC, DANCR, SEC61G, RPL13A, BRIX1, URI1, KBTBD4, ATPAF1, TIPRL, FLVCR1-DT, ZNF653, SCNM1, C1QTNF3, NDUFC2-KCTD14, RPL10A, A1BG-AS1, BOLA3,
CIAO2A, BNIP1, TAPT1, HMGB3, UQCRFS1, CALHM2, RO60, ZBTB3, ZSWIM5, ZSCAN31, ALKBH7, HMGN3-AS1, MYLIP, RPL26, MRPL13, MRPL20, VAMP7, TSLIG1, GTPBP6, PMF1, ELP4, CMC4, SNHG21, USE1, PLCB1,
MAP2K5, DBT, ZNF784, LSS, RAB30-DT, FEM1B, PPP3CB, PLEKHA8, TATDN3, LOC100507373, KIAA1328, PPARD, CHURC1-FNTB, PIBF1, C11orf58, CGRRF1, SEC63, SAP18, LOC100507670, SLU7, NEDD8, MATR3, BRWD3, ERCC6, SOD1,
ARL3, XPA, MIER3, C1orf162, PDE5A, TSACC, NADK2, ZNF613, ZNF555, RIOK1, HIPK1, ATP6V0B, PSMG1, LOC100507217, RCN2, UBE2J1, UBE2T, LOC113230, ZNF836, ADGRL1, DEF6, RPL27A, CHP1, YY1AP1, EFCAB11,
NDUFA11, BRMS1L, ZNF561, C5orf22, RPL23, LDLRAD4, EOLA1, RPL4, GMEB1, COPS2, RASGRF2, PIGH, PDIK1L, STPG1, LRRC37A6P, HYKK, HCST, NEDD8-MDP1, PSME4, TEF, OCEL1, MMADHC, CACNA1C, SYN1, NXPH4,
CEP76, BSCL2, PPP1R15B, EID2, METTL5, AKAP8L, ANP32CP, RPL18, ATP6AP1, SSB, MIR3620, TSEN15, LOC728975, MAGOH, COX17, NKIRAS1, CSKMT, SS18L2, ABHD17B, CINP, PSMD4, TIMM8A, ZNF547, ZNF225, TNKS2-DT,
ZNF585B, ENY2, CREG1, TMX2, UQCC5, SC5D, LINS1, GSTO2, INE2
